Organism: Homo sapiens
Source: GenCC gene-disease validity submissions

Genes (4):
- AQP4 (aquaporin 4): supportive (autosomal dominant, Orphanet) PMID:37143309
- GPRC5B (G protein-coupled receptor class C group 5 member B): supportive (autosomal dominant, Orphanet) PMID:37143309
- HEPACAM (hepatic and glial cell adhesion molecule): supportive (autosomal dominant, Orphanet) PMID:20301707
- MLC1 (modulator of VRAC current 1): supportive (autosomal dominant, Orphanet) PMID:20301707

Disease: megalencephalic leukoencephalopathy with subcortical cysts
Identifier: MONDO:0011391
